Organism: Homo sapiens
Source: miEAA, GO Annotations indirect mature

microRNAs (169):
hsa-let-7i-3p, hsa-miR-1-3p, hsa-miR-101-3p, hsa-miR-122-5p, hsa-miR-1229-3p, hsa-miR-1236-3p, hsa-miR-1238-3p, hsa-miR-125b-5p, hsa-miR-1294, hsa-miR-130b-5p, hsa-miR-1321, hsa-miR-141-5p, hsa-miR-145-5p, hsa-miR-1470, hsa-miR-1827, hsa-miR-186-5p, hsa-miR-18a-3p, hsa-miR-19b-1-5p, hsa-miR-200a-3p, hsa-miR-204-5p, hsa-miR-211-5p, hsa-miR-2115-5p, hsa-miR-2276-5p, hsa-miR-2682-3p, hsa-miR-26b-5p,
hsa-miR-28-5p, hsa-miR-3074-5p, hsa-miR-3124-3p, hsa-miR-3126-5p, hsa-miR-3139, hsa-miR-3148, hsa-miR-3160-3p, hsa-miR-3175, hsa-miR-3179, hsa-miR-3182, hsa-miR-3183, hsa-miR-3185, hsa-miR-320a-3p, hsa-miR-324-3p, hsa-miR-331-3p, hsa-miR-335-3p, hsa-miR-3612, hsa-miR-3613-3p, hsa-miR-363-5p, hsa-miR-3646, hsa-miR-3662, hsa-miR-3664-3p, hsa-miR-3667-5p, hsa-miR-3915, hsa-miR-3927-5p,
hsa-miR-3928-3p, hsa-miR-3929, hsa-miR-3943, hsa-miR-3978, hsa-miR-4287, hsa-miR-4302, hsa-miR-4316, hsa-miR-4433a-3p, hsa-miR-4443, hsa-miR-4469, hsa-miR-4478, hsa-miR-4510, hsa-miR-4514, hsa-miR-4519, hsa-miR-4520-2-3p, hsa-miR-4520-3p, hsa-miR-4529-3p, hsa-miR-4640-3p, hsa-miR-4652-3p, hsa-miR-4659a-3p, hsa-miR-4659b-3p, hsa-miR-4667-3p, hsa-miR-4685-3p, hsa-miR-4691-5p, hsa-miR-4692,
hsa-miR-4713-5p, hsa-miR-4716-3p, hsa-miR-4722-3p, hsa-miR-4723-3p, hsa-miR-4723-5p, hsa-miR-4739, hsa-miR-4753-3p, hsa-miR-4755-5p, hsa-miR-4756-5p, hsa-miR-4768-3p, hsa-miR-4768-5p, hsa-miR-4778-3p, hsa-miR-4778-5p, hsa-miR-483-3p, hsa-miR-483-5p, hsa-miR-484, hsa-miR-485-5p, hsa-miR-5006-3p, hsa-miR-5088-3p, hsa-miR-510-5p, hsa-miR-512-5p, hsa-miR-516a-3p, hsa-miR-516b-3p, hsa-miR-548ac, hsa-miR-548as-3p,
hsa-miR-548bb-3p, hsa-miR-548d-3p, hsa-miR-548h-3p, hsa-miR-548z, hsa-miR-5571-5p, hsa-miR-5591-3p, hsa-miR-5698, hsa-miR-607, hsa-miR-6124, hsa-miR-6127, hsa-miR-6129, hsa-miR-6130, hsa-miR-6133, hsa-miR-623, hsa-miR-627-3p, hsa-miR-629-3p, hsa-miR-642a-5p, hsa-miR-6499-3p, hsa-miR-650, hsa-miR-6511a-3p, hsa-miR-6511b-3p, hsa-miR-6515-3p, hsa-miR-660-5p, hsa-miR-665, hsa-miR-6727-3p,
hsa-miR-6731-5p, hsa-miR-6745, hsa-miR-6747-3p, hsa-miR-6749-3p, hsa-miR-6769b-3p, hsa-miR-6780a-3p, hsa-miR-6781-3p, hsa-miR-6784-3p, hsa-miR-6792-3p, hsa-miR-6794-5p, hsa-miR-6798-3p, hsa-miR-6802-3p, hsa-miR-6804-3p, hsa-miR-6808-5p, hsa-miR-6809-3p, hsa-miR-6832-3p, hsa-miR-6833-3p, hsa-miR-6834-5p, hsa-miR-6846-3p, hsa-miR-6862-3p, hsa-miR-6864-5p, hsa-miR-6867-3p, hsa-miR-6870-5p, hsa-miR-6875-3p, hsa-miR-6875-5p,
hsa-miR-6880-5p, hsa-miR-6884-5p, hsa-miR-6892-3p, hsa-miR-6893-5p, hsa-miR-708-5p, hsa-miR-7106-3p, hsa-miR-7111-5p, hsa-miR-7113-3p, hsa-miR-7154-3p, hsa-miR-7160-5p, hsa-miR-7162-5p, hsa-miR-7515, hsa-miR-7847-3p, hsa-miR-7850-5p, hsa-miR-8085, hsa-miR-877-3p, hsa-miR-9-5p, hsa-miR-92a-3p, hsa-miR-940

microRNA set: regulation of smooth muscle cell differentiation (GO:0051150)
